Compound: FEBUXOSTAT
Species: Homo sapiens
Database: Probes & Drugs

Targets (10):
- HDAC6 (histone deacetylase 6): biochemical pActivity 7.26
- ABCC4 (ATP binding cassette subfamily C member 4 (PEL blood group)): cellular pActivity 5.72
- TARBP2 (TARBP2 subunit of RISC loading complex): cellular pActivity 7.04
- BLVRB (biliverdin reductase B): biochemical pActivity 5.79
- ABCG2 (ATP binding cassette subfamily G member 2 (JR blood group)): biochemical pActivity 7.57
- XDH (xanthine dehydrogenase): inhibitor; biochemical pActivity 8.9; drug target
- PDE4A (phosphodiesterase 4A): biochemical pActivity 4.54
- PGR (progesterone receptor): biochemical pActivity 4.79
- ABCB11 (ATP binding cassette subfamily B member 11): cellular pActivity 4.37
- CHRM1 (cholinergic receptor muscarinic 1): cellular pActivity 4.79
